Okazaki fragment processing involved in mitotic DNA replication
Sus scrofa, Gene Ontology annotations

Any DNA replication, Okazaki fragment processing that is involved in mitotic cell cycle DNA replication.

Identifier: GO:1903461
Synonyms: DNA replication, Okazaki fragment processing involved in DNA replication involved in S phase involved in mitotic cell cycle; DNA replication, Okazaki fragment processing involved in DNA replication involved in S-phase involved in mitotic cell cycle; DNA replication, Okazaki fragment processing involved in mitotic nuclear cell cycle DNA replication
Parent terms: is a DNA replication, Okazaki fragment processing; is a mitotic cell cycle process; part of mitotic DNA replication
Aspect: biological process
Evidence codes: IBA biological aspect of ancestor

Genes annotated directly (1):
- LIG1 (DNA ligase 1): involved in, IBA
